Gene set: positive regulation of mast cell degranulation
Species: Homo sapiens
Database: Harmonizome dataset GO Biological Process Annotations 2015
Description: Any process that activates or increases the frequency, rate or extent of mast cell degranulation. (Gene Ontology, GO_0043306)
Link: http://amigo.geneontology.org/amigo/term/GO:0043306
Set type: biological process

Genes (13):
- GAB2 (GRB2 associated binding protein 2)
- IL13 (interleukin 13)
- ADORA2B (adenosine A2b receptor)
- VAMP7 (vesicle associated membrane protein 7)
- SNX4 (sorting nexin 4)
- FCER1G (Fc epsilon receptor Ig)
- ADORA3 (adenosine A3 receptor)
- FGR (FGR proto-oncogene, Src family tyrosine kinase)
- FCER1A (Fc epsilon receptor Ia)
- MS4A2 (membrane spanning 4-domains A2)
- VAMP8 (vesicle associated membrane protein 8)
- CRHR1 (corticotropin releasing hormone receptor 1)
- SYK (spleen associated tyrosine kinase)
